# secondary active transmembrane transporter activity

Organism: Sus scrofa
Source: Gene Ontology annotations
Aspect: molecular function
Evidence codes: IBA biological aspect of ancestor; IEA electronic annotation; ISS sequence or structural similarity

Enables the transfer of a solute from one side of a membrane to the other, up its concentration gradient. The transporter binds the solute and undergoes a series of conformational changes. Transport works equally well in either direction and is driven by a chemiosmotic source of energy, not direct ATP coupling. Secondary active transporters include symporters and antiporters.

Genes annotated directly (3):
- SLC22A6 (solute carrier family 22 member 6): enables, IBA; ISS
- SLCO2B1 (solute carrier organic anion transporter family member 2B1): enables, IBA; IEA
- SLC22A7 (solute carrier family 22 member 7): enables, ISS

Genes annotated directly: enables, IEA (9):
- SLC4A10 (solute carrier family 4 member 10)
- SLC4A7 (solute carrier family 4 member 7)
- SLC22A11 (solute carrier family 22 member 11)
- SLC4A8 (solute carrier family 4 member 8)
- SLC17A8 (solute carrier family 17 member 8)
- SLC17A6 (solute carrier family 17 member 6)
- SLC25A10 (solute carrier family 25 member 10)
- SLC4A5 (solute carrier family 4 member 5)
- SLC17A7 (solute carrier family 17 member 7)

Genes annotated directly: enables, IBA (6):
SLCO1C1, SLCO2A1, SLCO3A1, SLCO4C1, SLCO5A1, SLCO6A1

Further genes annotated to more specific terms (189):
ANKH, CDH17, CLCN3, CLCN7, CTNS, GHITM, LETM1, LOC100156854, LOC102157639, MCU, MFSD1, MFSD12, MFSD2A, MFSD2B, Q15B89, SLC10A1, SLC10A2, SLC10A3, SLC10A4, SLC10A6, SLC10A7, SLC11A1, SLC12A1, SLC12A2, SLC12A3,
SLC12A4, SLC12A5, SLC12A6, SLC12A7, SLC12A8, SLC12A9, SLC13A1, SLC13A2, SLC13A3, SLC13A4, SLC13A5, SLC15A2, SLC15A4, SLC16A10, SLC16A12, SLC16A2, SLC16A3, SLC16A7, SLC17A4, SLC17A9, SLC18A1, SLC18A2, SLC18A3, SLC18B1, SLC1A1,
SLC1A2, SLC1A3, SLC1A4, SLC1A5, SLC1A6, SLC1A7, SLC20A1, SLC20A2, SLC22A8, SLC23A1, SLC23A2, SLC24A1, SLC24A2, SLC24A3, SLC24A4, SLC24A5, SLC25A1, SLC25A13, SLC25A15, SLC25A22, SLC25A23, SLC25A24, SLC25A26, SLC25A3, SLC25A30,
SLC25A31, SLC25A4, SLC25A41, SLC25A42, SLC25A5, SLC25A6, SLC26A1, SLC26A11, SLC26A2, SLC26A3, SLC26A4, SLC26A5, SLC26A6, SLC26A7, SLC26A8, SLC26A9, SLC28A1, SLC28A2, SLC28A3, SLC2A13, SLC2A4, SLC30A2, SLC30A8, SLC32A1, SLC34A1,
SLC34A2, SLC34A3, SLC35A1, SLC35B1, SLC35D1, SLC35D2, SLC35D3, SLC35E1, SLC35E2, SLC35E3, SLC35E4, SLC36A1, SLC36A2, SLC36A3, SLC37A1, SLC37A2, SLC37A4, SLC38A2, SLC38A5, SLC38A7, SLC39A10, SLC39A12, SLC39A14, SLC39A4, SLC39A5,
SLC39A8, SLC41A1, SLC41A3, SLC45A1, SLC45A2, SLC45A3, SLC45A4, SLC46A1, SLC47A1, SLC47A2, SLC4A1, SLC4A11, SLC4A2, SLC4A3, SLC4A4, SLC4A9, SLC5A1, SLC5A10, SLC5A11, SLC5A12, SLC5A2, SLC5A3, SLC5A4, SLC5A5, SLC5A6,
SLC5A8, SLC5A9, SLC6A1, SLC6A11, SLC6A12, SLC6A13, SLC6A14, SLC6A15, SLC6A2, SLC6A20, SLC6A3, SLC6A4, SLC6A5, SLC6A6, SLC6A7, SLC6A8, SLC6A9, SLC7A8, SLC8A1, SLC8A2, SLC8A3, SLC8B1, SLC9A1, SLC9A2, SLC9A3,
SLC9A4, SLC9A5, SLC9A6, SLC9A7, SLC9A8, SLC9A9, SLC9B1, SLC9B2, SLC9C1, SLC9D1, SLCO4A1, SPNS1, UCP2, XPR1

Identifier: GO:0015291
Synonyms: coupled carrier; electrochemical potential-driven transporter activity; porter activity; porters; secondary carrier-type facilitators
Parent terms: is a active transmembrane transporter activity
Child terms with annotated genes: phosphate transmembrane transporter activity (16); tricarboxylate secondary active transmembrane transporter activity (1); proton-dependent oligopeptide secondary active transmembrane transporter activity (1); secondary active sulfate transmembrane transporter activity (10); uniporter activity (8); symporter activity (98); antiporter activity (91); thyroid hormone transmembrane transporter activity (6); secondary active monocarboxylate transmembrane transporter activity (14)
